CNTNAP1 (Homo sapiens): relations recorded in curated interaction databases

CNTNAP1 interacts with ABL1 (IntAct) [PMID 17474147]; ATP1B3 (BioGRID) [PMID 30792309]; BTNL2 (BioGRID) [PMID 33961781]; C1orf54 (BioGRID) [PMID 33961781]; CANX (BioGRID) [PMID 35271311]; CCL3 (BioGRID) [PMID 33961781]; CCR4 (IntAct/BioGRID) [PMID 28298427]; CD9 (IntAct) [PMID 26686862]; CD93 (IntAct/BioGRID) [PMID 28514442, 33961781]; CFC1 (BioGRID) [PMID 33961781]; CHST8 (BioGRID) [PMID 33961781]; CLEC4M (BioGRID) [PMID 33961781]; CLGN (BioGRID) [PMID 33961781]; CNTN1 (HPRD) [PMID 14592966]; CNTN6 (HPRD) [PMID 14592966]; CRK (IntAct) [PMID 17474147]; CRP (BioGRID) [PMID 33961781]; DAPK1 (IntAct/BioGRID) [PMID 32707033]; DDX17 (BioGRID) [PMID 30792309]; DDX5 (BioGRID) [PMID 30792309]; EDDM3B (BioGRID) [PMID 33961781]; EDN3 (BioGRID) [PMID 33961781]; EVA1B (BioGRID) [PMID 33961781]; FBXO2 (BioGRID) [PMID 33961781]; FBXO6 (BioGRID) [PMID 22268729, 33961781].
CNTNAP1 interacts with FYN (IntAct/HPRD) [PMID 9118959, 17474147]; GLIPR1L2 (BioGRID) [PMID 33961781]; GRB2 (IntAct) [PMID 17474147]; HAVCR2 (IntAct/BioGRID) [PMID 28514442, 33961781]; HDAC6 (BioGRID) [PMID 29278704]; HSPA1A (BioGRID) [PMID 30792309]; HSPA1B (BioGRID) [PMID 30792309]; HSPA1L (BioGRID) [PMID 30792309]; HSPA7 (BioGRID) [PMID 30792309]; HSPA8 (BioGRID) [PMID 30792309]; IGF2BP3 (BioGRID) [PMID 30792309]; IGFL3 (BioGRID) [PMID 33961781]; INSL5 (IntAct/BioGRID) [PMID 28514442, 33961781]; KCNA1 (BioGRID) [PMID 14592966]; KCNA2 (BioGRID/HPRD) [PMID 14592966]; KCNAB1 (HPRD) [PMID 14592966]; KLRG2 (BioGRID) [PMID 33961781]; LCOR (IntAct) [PMID 35914814]; LDLRAD1 (BioGRID) [PMID 33961781]; LLCFC1 (BioGRID) [PMID 33961781]; LMAN2L (IntAct/BioGRID) [PMID 28514442, 33961781]; LMNA (BioGRID) [PMID 30792309]; LRRC31 (BioGRID) [PMID 33005030]; LY86 (BioGRID) [PMID 33961781]; NCK1 (IntAct) [PMID 17474147].
CNTNAP1 interacts with NCR3 (BioGRID) [PMID 33961781]; NDP (BioGRID) [PMID 33961781]; NFASC (HPRD) [PMID 11839274]; NXPH3 (BioGRID) [PMID 33961781]; PSEN1 (IntAct) [PMID 25893612]; PTPRB (HPRD) [PMID 9118959]; RBM11 (IntAct) [PMID 35914814]; RHOA (HPRD) [PMID 9407060]; RNF4 (BioGRID) [PMID 29180619]; RTN4 (BioGRID/HPRD) [PMID 14592966]; S1PR4 (BioGRID) [PMID 33961781]; SDF2 (BioGRID) [PMID 33961781]; SDF2L1 (BioGRID) [PMID 33961781]; SEMA4A (BioGRID) [PMID 33961781]; SFTPC (BioGRID) [PMID 33961781]; SIL1 (IntAct/BioGRID) [PMID 28514442, 33961781]; SLURP1 (BioGRID) [PMID 33961781]; SPINT2 (IntAct/BioGRID) [PMID 26186194, 28514442, 33961781]; SRC (HPRD) [PMID 9118959]; SYCN (BioGRID) [PMID 33961781]; TAF15 (BioGRID) [PMID 30792309]; TAFA2 (BioGRID) [PMID 33961781]; TAFA4 (IntAct/BioGRID) [PMID 28514442, 33961781]; TGOLN2 (BioGRID) [PMID 35696571]; TMEM106A (BioGRID) [PMID 33961781].
CNTNAP1 interacts with TMEM106B (BioGRID) [PMID 33545068]; TRIM25 (BioGRID) [PMID 30792309]; TRIM67 (BioGRID) [PMID 36215168]; XRCC6 (BioGRID) [PMID 30792309].
CNTNAP1 is in a complex with KCNA1 (CORUM) [PMID 14592966]; KCNA2 (CORUM) [PMID 14592966]; RTN4 (CORUM) [PMID 14592966].